microRNA set: Otud5
Species: Mus musculus
Database: miEAA, miRTarBase mature

microRNAs (1):
- mmu-let-7b-5p
